# Hydatidiform mole

Organism: Homo sapiens
Source: Enrichr library Rare Diseases AutoRIF ARCHS4 Predictions
Set type: genes associated with a disease
Resource: https://amp.pharm.mssm.edu/geneshot/

Genes (200):
A2M, ABCC1, ABCC2, ABCC6P1, ABCD1, ACIN1, ACSL4, ADH6, AGFG2, AGT, AHCY, AHSG, ALB, ALDH4A1, AMBP, ANG, APH1A, APOA2, APOA5, APOB, APOC4-APOC2, APOH, APOM, ARFGAP1, ASGR1,
ASGR2, ATRN, ATXN2L, BAG6, BPIFB2, C1RL, C2, C3, C4A, C4B, C4B_2, C5, CARM1, CERS2, CFB, CFI, CLUH, CMTR1, COL18A1, CP, CPB2, CTDSP1, DHX38, DLST, DNM2,
DOT1L, DUSP9, EIF3B, EIF4G1, EML4, EPS8L2, ERF, F11, F2, F5, F7, FABP1, FBRS, FGA, FGB, FGFR4, FGG, FGL1, FLII, FMO5, FTCD, FURIN, G6PC1, GAA, GAK,
GANAB, GATAD2A, GCN1, GJB1, GK, GLUD1, GLYCTK, GPC3, GUCD1, H6PD, HGD, HGFAC, HIRA, HNF4A, HPN, HPR, IGF2R, IGFBP1, IL13RA1, ILRUN, ISM2, ISY1-RAB43, ITIH2, ITIH3, KHNYN,
KHSRP, KIAA2013, LAMP1, LASP1, LRP5, MAPKAPK2, MAT1A, MGAT1, MGAT4B, MLEC, MLXIPL, MOGS, MST1, MST1P2, NAGLU, NECTIN2, NOMO1, NOMO2, NOP9, NR1H4, NR1I2, NUCB1, OGFR, ORM2, ORMDL3,
P4HB, PACSIN2, PAH, PBX2, PCBP1, PCK2, PCNX3, PCYT2, PDIA4, PDIA6, PGAP6, PHRF1, PLCB3, POM121, POR, PPP6R1, PPRC1, PROC, PRODH2, PTBP1, RAB17, RAB35, RAB5C, REXO1, RPS6KA3,
RRBP1, SBNO2, SCARB1, SDF4, SEC16B, SEC61A1, SELENOP, SEMA4G, SEPHS2, SEPTIN9, SERPINA1, SERPINA11, SERPINA5, SERPINA7, SERPIND1, SERPINF2, SLC12A4, SLC17A9, SLC26A6, SLC38A3, SLC39A14, SLC39A7, SLC4A2, SLC5A9, SMG5,
SMLR1, SNTB1, ST6GAL1, SUPT6H, SURF4, SZRD1, TAOK2, TBC1D2B, TF, TGOLN2, TJP2, TM4SF5, TM9SF4, TMBIM1, TMEM214, TMEM63B, TRIM25, U2AF2, UGT2B10, UPF1, VAV2, VTN, WDR1, WDR81, ZDHHC5
